Set: negative regulation of receptor recycling (GO:0001920)
Species: Drosophila melanogaster
Database: FlyEnrichr library GO Biological Process GeneRIF Predicted zscore
Set type: genes predicted for the term from their co-expression with genes already linked to it

Genes (45):
AGO2 alpha-Spec AP-2alpha babo Cad96Ca cora Cyfip Dark Dp1 dyl esn ex flfl fru gbb Ge-1 Hem Kdm2 kkv kug kuz LanB2 m mib1 Mmp2
mon2 Nrx-IV Pat1 Piezo Prosap robo1 S1P sd sli spi Src42A ssx trio tsh tyn uif Vang Vps13 Wnt5 zip
